Gene set: ciap2
Species: Homo sapiens
Database: Harmonizome dataset GeneRIF Biological Term Annotations
Set type: biological term
Association: gene-biological term associations from literature-supported statements describing functions of genes
Measurement: association by literature curation

Genes (38):
AKT1, BCL2L1, BIRC2, BIRC3, CDKN3, ECSCR, EGFR, EIF2AK3, IL3, IL6, ITGB1BP1, MALT1, MCL1, NAIP, NFKB1, PIK3CA, PIM1, PRKCD, RAC1, RELB, RIPK1, STAT3, TNF, TNFAIP3, TNFRSF1B,
TNFRSF25, TNFRSF6B, TNFRSF8, TNFSF15, TPPP, TRAF1, TRAF2, TRAF3, TRAF6, USP19, WWP2, XIAP, ZFP36
